regulation of vascular endothelial cell proliferation
Rattus norvegicus, Gene Ontology annotations

Any process that modulates the frequency, rate or extent of vascular endothelial cell proliferation.

Identifier: GO:1905562
Parent terms: is a regulation of endothelial cell proliferation
Regulates: regulates vascular endothelial cell proliferation
Child terms with annotated genes: negative regulation of vascular endothelial cell proliferation (30); positive regulation of vascular endothelial cell proliferation (26)
Aspect: biological process
Evidence codes: ISO sequence orthology; ISS sequence or structural similarity

Genes annotated directly (1):
- Slc39a9 (solute carrier family 39, member 9): involved in, ISS; ISO

Shown not to apply (2):
- Mir150 (microRNA 150): involved in, ISO
- Mir200c (microRNA 200c): involved in, ISO

Further genes annotated to more specific terms (55):
Adam17 Akt3 Apln Ccl2 Col4a3 Dicer1 Dlk1 Fgf2 Fgfr1 Flt1 Ghrl Ghsr Hmgb1 Igf1 Igf2 Itga4 Mdk Mef2c Mir126a Mir126b Mir129-1 Mir129-2 Mir130a Mir132 Mir133b
Mir135b Mir152 Mir15b Mir193 Mir20b Mir21 Mir24-1 Mir24-2 Mir27a Mir29a Mir29b-3 Mir29b1 Mir29b2 Mir30b Mir30e Mir322 Mir322-2 Mir34a Mir487b Mir499a Mir503 Mir503-2 Mir98 Pdpk1 Plcg1
Pparg Sirt6 Sp1 Stat3 Tsc2
